# histone H3K4 monomethyltransferase activity

Organism: Danio rerio
Source: Gene Ontology annotations
Aspect: molecular function
Evidence codes: IBA biological aspect of ancestor; IEA electronic annotation; ISS sequence or structural similarity

Catalysis of the reaction: L-lysyl4-[histone H3] + S-adenosyl-L-methionine = H+ + N6-methyl-L-lysyl4-[histone H3] + S-adenosyl-L-homocysteine. This reaction is the addition of a single methyl group to the unmethylated lysine residue at position 4 of histone H3, producing histone H3K4me.

Genes annotated directly (7):
- kmt2bb (lysine methyltransferase 2Bb): enables, IEA
- kmt2ca (lysine methyltransferase 2Ca): enables, IEA; IBA
- kmt2ba (lysine methyltransferase 2Ba): enables, IEA
- setd7 (SET domain containing 7, histone lysine methyltransferase): enables, IEA; ISS
- kmt2a (lysine methyltransferase 2A): enables, IEA
- kmt2d (lysine methyltransferase 2D): enables, IEA; IBA
- kmt2cb (lysine methyltransferase 2Cb): enables, IEA; IBA

Identifier: GO:0140945
Synonyms: histone H3K4 monomethylase activity; histone lysine N-monomethyltransferase activity (H3-K4 specific)
Parent terms: is a histone H3K4 methyltransferase activity
